# USF1 GM12878 HG19

Organism: Homo sapiens
Source: ChEA3, ENCODE ChIP-seq library
Content: genes bound by the factor in one ENCODE ChIP-seq experiment

Putative targets (1992):
AATF, ABCB6, ABHD17B, ABHD4, ABHD8, ABRAXAS2, ACAA1, ACAD9, ACAP2, ACBD6, ACCS, ACOX1, ACR, ACSF2, ACSL3, ACTG1, ACY1, ADAM10, ADAMTS6, ADAR, ADARB2-AS1, ADAT3, ADCK1, ADCY3, ADGRF4,
ADIPOR2, ADK, ADM2, ADNP, ADNP2, ADORA2A, ADSL, AFF4, AFG3L2, AGAP11, AGPAT5, AGTRAP, AHCYL2, AHR, AIDA, AIMP2, AKAP1, AKAP10, AKAP11, AKR1A1, AKR7A2, AKT1S1, ALDH16A1, ALDH3A2, ALDH4A1,
ALDH6A1, ALG1, ALG10, ALG10B, ALKBH2, ALKBH8, AMDHD1, AMDHD2, AMMECR1L, AMN1, AMPD2, ANAPC13, ANAPC5, ANGEL1, ANK2, ANKHD1, ANKHD1-EIF4EBP3, ANKRD10, ANKRD12, ANKRD27, ANKRD31, ANKRD33B, ANKRD53, ANKRD6, ANLN,
ANO6, ANO9, ANXA6, AP1S2, AP3D1, AP3M1, AP4M1, AP5Z1, APBB3, APEX1, APP, APRT, ARAP1, ARFGEF2, ARHGAP1, ARHGAP12, ARHGAP30, ARHGAP45, ARHGDIA, ARHGEF35, ARHGEF5, ARID3A, ARL2, ARL2-SNX15, ARL3,
ARL5A, ARL8B, ARMC1, ARMC6, ARMC9, ARMCX2, ARMCX3, ARMCX6, ARPC5, ARRDC3, ARSK, ARX, ASAH1, ASB2, ASB7, ASPH, ASPSCR1, ASXL2, ATF1, ATF4, ATF6B, ATF7IP, ATG14, ATG2B, ATG3,
ATG5, ATIC, ATOSA, ATOSB, ATP2C2, ATP5MC1, ATP5PB, ATP6AP1, ATP6V0B, ATP6V0C, ATP6V0D1, ATP6V0E1, ATP6V0E2, ATP6V1A, ATP6V1B2, ATP6V1C1, ATP6V1D, ATP6V1E1, ATP6V1G1, ATP6V1H, ATP7A, ATP9B, ATPAF2, ATXN1L, ATXN2,
ATXN3, AUTS2, AVL9, B3GALT6, B3GAT3, B3GNT9, BAG1, BANP, BATF, BATF3, BAX, BBS9, BCAS3, BCKDHA, BCL6, BCL7C, BCOR, BEST4, BEX2, BEX3, BEX4, BFAR, BHLHE40, BLOC1S1, BLOC1S3,
BMP2K, BNIP3L, BOD1, BOLA1, BPTF, BRCA2, BRD10, BRI3, BROX, BSG, BTBD7, BUB3, CACNA1B, CACYBP, CAD, CAHM, CALR, CAMK1, CAMK2D, CAMKK1, CAMLG, CAMTA1, CANX, CAPN10, CAPN7,
CASP8, CASP9, CATSPERD, CBFA2T2, CBR1, CBX1, CBX6, CBX8, CC2D1B, CCAR1, CCDC110, CCDC124, CCDC126, CCDC38, CCDC47, CCDC61, CCDC86, CCDC88C, CCDC9, CCL3, CCL3L1, CCL3L3, CCNB1, CCND3, CCNG2,
CCNT1, CCNYL1, CD164, CD248, CD2BP2, CD46, CD52, CD63, CDC50A, CDCA4, CDK20, CDK2AP1, CDK4, CDK5R1, CDK7, CDKN2B, CDV3, CEBPA, CENPM, CENPN, CENPP, CENPU, CEP120, CEP162, CEP57,
CEP63, CEP95, CERS6, CES2, CFAP251, CFAP52, CFDP1, CFL1, CFL2, CFLAR-AS1, CGN, CHAF1A, CHAMP1, CHCHD3, CHD9, CHIC1, CHM, CHMP4A, CHMP5, CHSY1, CHTF8, CIAO2A, CIAO2B, CIMAP1B, CIPC,
CIRBP, CIRBP-AS1, CISD1, CISD2, CITED2, CKS2, CLCN4, CLCN5, CLCN6, CLCN7, CLIP4, CLK2, CLK4, CLN3, CLN6, CLTC, CLUH, CMIP, CMTR2, CNDP2, CNNM2, CNOT4, CNPPD1, CNPY2, CNPY3,
COA7, COL6A4P1, COMMD3, COMMD3-BMI1, COMMD4, COMMD8, COMMD9, COMTD1, COPS7A, COPZ1, COQ4, COQ7, CORO7, CORO7-PAM16, COX5A, COX7A2L, CPEB1, CPEB4, CPLX2, CPT1A, CR2, CRB3, CREB3L4, CROCC, CRY1,
CS, CSF2, CST8, CSTB, CTIF, CTNS, CTSA, CTSB, CTSD, CTSF, CTU2, CUL3, CUL4A, CUL5, CUL9, CUTA, CUX1, CYB5D1, CYBRD1, CYP20A1, CYP2U1, CYTH3, CYTIP, D2HGDH, DACT3,
DANCR, DAZAP1, DAZAP2, DBF4, DBI, DBP, DCAF11, DCAF13, DCK, DCTN4, DCTN5, DCTPP1, DCUN1D4, DDB2, DDIT3, DDTL, DDX18, DDX31, DDX39A, DDX3X, DDX42, DDX5, DDX54, DEAF1, DECR2,
DENND2D, DENND4B, DENND5B, DENND6A, DEPDC1, DEPDC7, DERL3, DESI2, DFFA, DGKH, DHCR7, DHDDS, DHPS, DHRS12, DHX30, DHX33, DHX35, DHX37, DHX58, DHX9, DIAPH1, DIMT1, DIP2B, DLEU2, DLG1,
DLG2, DLL1, DLX2, DMAC2L, DNA2, DNAAF1, DNAAF19, DNAAF5, DNAI2, DNAJB9, DNAJC13, DNAJC16, DNAJC8, DOHH, DOK3, DOLK, DPAGT1, DPH1, DPH2, DPP7, DPY19L2P2, DRC3, DRC9, DTX3, DUS3L,
DUSP1, DUSP2, DUSP23, DUSP3, DUSP7, DVL2, DYM, DYNC1H1, DYRK1A, DYRK1B, E2F1, E2F3, E2F6, EARS2, EBLN3P, EBP, EEF1B2, EEF1D, EEF2, EEF2K, EEPD1, EFCAB10, EFEMP2, EFTUD2, EGLN2,
EHD1, EIF1B, EIF1B-AS1, EIF2S1, EIF3A, EIF3B, EIF3F, EIF3K, EIF4A1, EIF4A3, EIF4B, EIF4E, EIF4EBP3, EIF4G1, EIF4H, EIF5A2, ELAC2, ELAVL3, ELK1, ELL, ELOVL4, ELP3, EMC2, EME1, EML4,
ENC1, ENKUR, ENO1, ENO1-AS1, ENO2, ENOPH1, ENOX2, EPB41, EPB41L4B, EPC1, EPG5, EPM2A, ERCC6, ERF, ERN1, ERP29, ESD, ESF1, ESRP2, ESRRA, ESYT1, ETF1, EVL, EXOC1, EXOSC5,
FAABTP, FADD, FAF1, FAHD1, FAM117A, FAM13A, FAM13B, FAM161A, FAM168B, FAM215A, FAM47E, FAM76A, FAM76B, FAM81A, FAM86C1P, FAM86C2P, FAM86EP, FAM86FP, FAM86HP, FARSA, FBRSL1, FBXL14, FBXL2, FBXL5, FBXO10,
FBXO31, FBXO32, FBXO33, FBXW4, FCGRT, FDFT1, FDPS, FDX2, FDXR, FEM1A, FEN1, FER, FES, FGF11, FGF2, FGGY, FHIT, FHOD1, FKBP5, FKBPL, FLAD1, FLCN, FLT3, FLVCR2, FMR1,
FNDC3B, FNDC8, FNIP1, FOXD1, FOXD3, FOXK1, FOXM1, FOXRED1, FOXRED2, FRAT2, FSD2, FTCDNL1, FUBP3, FUCA2, FUNDC2, G0S2, G6PC3, GAA, GABARAP, GADD45B, GADD45G, GALC, GALE, GALNS, GALNT18,
GALNT2, GALT, GAN, GAPDH, GAR1, GAS5, GATA4, GATB, GATD1, GATM, GDI2, GEM, GEMIN7, GEMIN8, GET3, GET4, GGA2, GGN, GGNBP1, GIGYF2, GIMAP2, GIPC1, GIT2, GJA5, GK,
GLA, GLI1, GLRX, GLS, GLUD1, GLYR1, GMFB, GMNN, GMPPA, GMPPB, GNA13, GNAS-AS1, GNB2, GNL2, GNL3L, GNPDA1, GNPTG, GNS, GOLGA5, GOLIM4, GPAT4, GPATCH3, GPC2, GPR132, GPR176,
GPR32, GPRASP3, GPS2, GPSM2, GPX1, GRHPR, GRK4, GRN, GRPEL2, GSTCD, GSTO2, GTF2A1, GTF2B, GTF2H1, GTF3A, GTF3C4, GTSF1L, GUF1, GUSB, GUSBP11, GYG1, H2AC12, H2AZ1, H2BC12, HACL2,
HAGH, HAR1A, HAR1B, HBP1, HCFC1R1, HCFC2, HDAC2, HDAC4, HDAC5, HDHD5-AS1, HDLBP, HECTD3, HELQ, HEMK2, HERC3, HERC5, HERPUD1, HEXA, HIF1A, HINFP, HIRA, HIVEP1, HLA-E, HMGCL, HMGN1,
HMGN2, HMGN4, HMGXB3, HMOX1, HMOX2, HNRNPA3, HNRNPD, HNRNPDL, HNRNPH2, HNRNPH3, HNRNPL, HNRNPM, HOOK2, HOTAIRM1, HOXA1, HOXA4, HOXA7, HOXB4, HOXB7, HOXC10, HOXC13, HOXC9, HPD, HPS1, HPS3,
HPS4, HPS5, HRAS, HS1BP3, HSD11B1L, HSD17B14, HSD17B7, HSD17B7P2, HSDL1, HSF2, HSF2BP, HSPA9, HSPBAP1, HTATIP2, HUS1, HYAL2, HYI, ICAM2, ICAM5, IDUA, IER2, IER5, IFI30, IFT38, IGF2R,
IGHMBP2, IKBKB, IL10RA, ILDR2, ILF3, IMP4, INO80, INO80C, INPP5B, INSIG1, INSR, INTS12, INTS6, INTS6L, IP6K1, IPMK, IPO13, IPO4, IRAG2, IRAK3, IRF9, ISG20, ISOC2, ISX, ITPK1-AS1,
IVNS1ABP, JADE1, JAKMIP1, JMJD6, JMY, JOSD1, JUNB, KAT5, KAT6A, KAT7, KBTBD2, KBTBD8, KCNH4, KCNQ5, KCTD5, KDM4B, KDM4C, KDM6A, KDM6B, KHDRBS1, KHK, KHSRP, KIAA0513, KIAA0586, KIDINS220,
KIF16B, KIF26B, KIF2A, KIF6, KIFC2, KLC4, KLF11, KLF12, KLF15, KLF16, KLF3, KLF3-AS1, KLF6, KLHDC2, KLHDC3, KLHL12, KLHL22, KLHL24, KLHL28, KLHL32, KLKP1, KLLN, KMO, KMT2E, KMT2E-AS1,
KPNA3, KPNA4, KYAT3, L2HGDH, LACTB2, LAMP1, LAMTOR1, LAMTOR3, LAMTOR5, LAP3, LAPTM4B, LARGE1, LATS2, LBH, LCN12, LCORL, LDHA, LDHB, LEFTY2, LEMD3, LGALS8-AS1, LIG3, LIME1, LIMS3, LIMS4,
LIN52, LIN54, LIN7B, LINC-PINT, LINC00426, LINC00471, LINC00494, LINC00652, LINC00891, LINC02381, LINS1, LMLN, LMNB1, LMTK2, LNPK, LONP1, LPIN2, LPXN, LRFN4, LRIG3, LRP8, LRPPRC, LRRC14B, LRRC34, LRRC37A3,
LRRC56, LRRC58, LRRC8D, LSM5, LTBP4, LTN1, LUC7L2, LUC7L3, LY86, LY9, LYL1, LZTFL1, LZTS2, M6PR, MAD2L1, MAFF, MAFG, MAMSTR, MAN1B1, MAP1LC3B, MAP2K1, MAP4K1, MAPK1, MAPK12, MAPK13,
MAPK3, MAPRE1, MAPRE2, MARCHF8, MARVELD2, MAST3, MATCAP2, MAX, MAZ, MBD5, MBD6, MBTD1, MC1R, MCCC1, MCCC2, MCM2, MCM7, MCM8, MCOLN1, MCRIP1, MCRIP2, MCUR1, MDN1, MEA1, MED13,
MED13L, MED28, MEGF9, MEPCE, METAP1D, METTL23, MEX3D, MFHAS1, MFNG, MFSD1, MFSD11, MFSD12, MGA, MGAT2, MIAT, MICAL2, MICU1, MIDN, MIEN1, MIF, MIGA2, MILIP, MIMS1, MINDY2, MINK1,
MIPEP, MIR10A, MIR1207, MIR1238, MIR1282, MIR132, MIR1324, MIR142, MIR148A, MIR181A2HG, MIR212, MIR22HG, MIR3143, MIR3153, MIR3196, MIR320A, MIR378D2, MIR3912, MIR3917, MIR3928, MIR4278, MIR4449, MIR4470, MIR4471, MIR4482,
MIR4505, MIR4514, MIR4522, MIR4531, MIR4665, MIR4738, MIR564, MIR611, MIR615, MIR623, MIR632, MIR636, MIR762, MIRLET7I, MITD1, MKLN1, MLX, MMAB, MMS19, MNT, MOB2, MON1A, MORC2, MORC2-AS1, MPG,
MPV17, MRM1, MRPL15, MRPL2, MRPL21, MRPL27, MRPL30, MRPL34, MRPL36, MRPL40, MRPL41, MRPL45, MRPS15, MRPS18C, MRPS2, MRRF, MSI2, MSN, MSTO1, MTA2, MTAP, MTCH1, MTCH2, MTDH, MTERF3,
MTFP1, MTHFD2, MTHFR, MTM1, MTMR14, MTMR8, MTX3, MVB12B, MVK, MVP, MXD3, MYD88, MYL12A, MYO19, MYO9A, MZB1, N4BP1, N4BP2L1, NAA38, NAA40, NAA50, NAB2, NACC1, NACC2, NADK,
NAGK, NAGLU, NAGPA, NANP, NAP1L1, NAP1L5, NAPA, NAPRT, NARF, NCBP1, NCKAP1, NCOA6, NDUFA7, NDUFB6, NDUFS1, NDUFS6, NEAT1, NECAP2, NEMP1, NEU1, NEURL2, NFATC1, NFATC3, NFX1, NFYC,
NHLRC1, NHLRC3, NID1, NIPSNAP1, NISCH, NKX3-1, NLE1, NME1, NME1-NME2, NME2, NMNAT3, NMRAL1, NNT, NOCT, NOD2, NOL6, NOL8, NOP10, NOP14, NPL, NPM1, NPM2, NPPA-AS1, NPRL3, NPTN,
NPTX1, NPY1R, NR1D1, NR1D2, NR2C2AP, NR6A1, NRAS, NRBF2, NRDC, NSD3, NSMCE2, NSUN2, NT5DC2, NTHL1, NTMT1, NTRK1, NUCLEOLIN, NUDCD3, NUDT14, NUDT9, NUP188, NUP210, NUP50, NUS1, NXT2,
OAS2, ODAD1, ODAD3, ODC1, ODF2, OGDH, OGDHL, OLA1, OLMALINC, OR2A14, ORAI1, ORAI2, ORAI3, ORC4, ORC6, OSBP, OSBPL1A, OSBPL2, OSBPL8, OSGEP, OSGEPL1, OSM, OSTM1, OTUD1, OTUD3,
OTULIN, P2RY8, P4HTM, PABPC1, PABPC4, PABPN1, PACC1, PACRGL, PAFAH2, PAICS, PAIP2, PAK1IP1, PALB2, PALD1, PANK3, PANK4, PANX1, PARP6, PBLD, PBXIP1, PC, PCBP1, PCBP1-AS1, PCDH12, PCED1A,
PCGF2, PCID2, PCIF1, PCK2, PCM1, PCOTH, PDCD6, PDCD6IP, PDE12, PDE8A, PDIK1L, PDK2, PDP1, PDP2, PDPR, PDX1, PECR, PEPD, PER1, PER3, PES1, PET117, PEX7, PFKFB2, PGAP6,
PGP, PGPEP1, PHC3, PHF20, PHF20L1, PHKG2, PHTF2, PI4K2B, PI4KA, PIAS2, PIAS4, PICALM, PIF1, PIGP, PIGW, PIH1D1, PIK3IP1, PILRA, PINX1, PIP4K2C, PIP4P1, PIP5K1A, PKN1, PKN2, PKNOX1,
PLA2G12A, PLA2G4C, PLA2G6, PLAGL1, PLAT, PLBD2, PLCG1, PLCG2, PLD3, PLD6, PLEK, PLEKHA8P1, PLEKHB2, PLEKHG2, PLEKHH3, PLIN2, PLTP, PMFBP1, PMS2, PMVK, PNISR, PNMA1, PNMA6A, PNMA6B, PNPLA7,
PNPO, PNPT1, PNRC2, POC1A, POGK, POGLUT1, POLDIP2, POLE3, POLR1B, POLR1G, POLR2I, POLR3A, POLR3C, POLR3D, POLR3H, POP1, PPA1, PPAT, PPCS, PPFIBP2, PPIF, PPIL4, PPM1H, PPP1R12B, PPP1R12C,
PPP1R13L, PPP1R27, PPP1R3B, PPP1R3C, PPP1R3D, PPP1R3E, PPP1R9B, PPP2R3C, PPP2R5A, PPP3R1, PPP4R1L, PPRC1, PPT1, PRAF2, PRCD, PRDM15, PRDM4, PRDX4, PRDX5, PRDX6, PRELID1, PRICKLE3, PRKAR1A, PRKAR1B, PRKAR2B,
PRKCE, PRKCSH, PRKD2, PRMT1, PRMT3, PRORP, PROSER1, PRPF19, PRPF3, PRPF39, PRPF6, PRPSAP2, PRR5-ARHGAP8, PRRC2C, PSMB10, PSMB3, PSMD9, PSME3IP1, PTBP1, PTDSS1, PTEN, PTGES2, PTMA, PTPDC1, PTPN23,
PTPRS, PURA, PUS1, PUS7, PVRIG, PYCR2, QKI, QSOX2, QTGAL, QTRT1, RAB11FIP1, RAB21, RAB22A, RAB24, RAB29, RAB31, RAB39A, RAB3A, RAB3GAP2, RAB3IL1, RAB5A, RAB7A, RABEP1, RABEP2, RACGAP1,
RAD17, RAD23A, RAD50, RAD51D, RAD54L, RAD9A, RAET1K, RALGAPA2, RAN, RAP2A, RAPGEF3, RAPGEF6, RASA4, RASAL3, RASSF3, RBBP4, RBBP5, RBBP6, RBM15, RBM15B, RBM18, RBM19, RBM6, RBMXL1, RBX1,
RC3H2, RCAN1, RCBTB1, RCCD1, RCHY1, RELB, RELL1, REPIN1, RETREG2, REV1, REV3L, RFESD, RFK, RGL1, RGL2, RGS7, RGS9BP, RHEB, RHEBL1, RIC1, RIDA, RIN1, RIOK3, RLF, RLIM,
RMND1, RNASEH2B, RNASEK, RNF115, RNF145, RNF146, RNF166, RNF181, RNF185, RNF19B, RNF34, RNF44, RNFT2, RNH1, RNLS, RNMT, RPA1, RPF2, RPIA, RPL10, RPL13, RPL13A, RPL13AP5, RPL19, RPL22,
RPL23, RPL27, RPL27A, RPL36AL, RPL7L1, RPN1, RPP25, RPRD1B, RPS28, RPS6KA3, RPSA, RPUSD4, RRAGB, RRAGC, RRAGD, RREB1, RRN3P3, RRP12, RRP15, RRP1B, RSPH6A, RSPRY1, RTN4, RTN4RL1, RUNX1,
RUNX3, RUSC1-AS1, S100A6, SACK1G, SAE1, SAMD10, SAMM50, SAP30, SARM1, SASH3, SBNO2, SC5D, SCAMP3, SCAMP4, SCAP, SCARB2, SCARNA16, SCFD2, SCLY, SCO2, SCPEP1, SCRN1, SCRN2, SCYL1, SDF4,
SDHC, SDR39U1, SEC11C, SEC14L1, SEC23IP, SEC24A, SEC61A2, SECISBP2, SEH1L, SELPLG, SEPHS2, SEPTIN11, SEPTIN2, SEPTIN3, SET, SETD6, SETDB1, SETMAR, SF3B1, SFMBT1, SFMBT2, SFXN2, SFXN4, SGMS1, SGO1,
SGSH, SGTA, SH2B3, SH2D5, SH3GL1, SHLD2, SHMT1, SHPK, SIAH2, SIGLEC14, SIGLEC17P, SIGLEC5, SIK3, SIRAL1, SIRT1, SKAP2, SKIC3, SLC12A7, SLC15A3, SLC15A4, SLC16A1, SLC16A13, SLC16A6, SLC17A5, SLC17A9,
SLC19A1, SLC19A2, SLC20A1, SLC22A4, SLC25A10, SLC25A13, SLC25A16, SLC25A32, SLC25A33, SLC25A36, SLC25A38, SLC25A40, SLC25A46, SLC25A5, SLC25A5-AS1, SLC25A51, SLC25A6, SLC26A11, SLC26A2, SLC2A13, SLC2A8, SLC31A2, SLC33A1, SLC35A4, SLC35A5,
SLC35B2, SLC35C1, SLC35D4, SLC35E3, SLC35H1, SLC36A1, SLC37A3, SLC38A1, SLC38A2, SLC38A7, SLC39A1, SLC39A10, SLC39A11, SLC39A14, SLC39A8, SLC43A1, SLC49A4, SLC60A2, SLC61A1, SLC66A1, SLC68A1, SLC9A5, SLMAP, SMAD2, SMAD7,
SMC3, SMCR8, SMG1, SMIM11, SMIM26, SMNDC1, SMYD4, SNAP29, SNHG20, SNHG7, SNIP1, SNN, SNORA14B, SNORA17A, SNORA17B, SNORA21, SNORA26, SNORA3A, SNORA41, SNORA50C, SNORA6, SNORA70, SNORA80B, SNORD104, SNORD44,
SNORD49A, SNORD49B, SNORD51, SNORD68, SNORD74, SNORD75, SNORD76, SNORD77, SNRNP48, SNRPA, SNRPC, SNRPE, SNX13, SNX16, SNX2, SNX30, SNX32, SNX5, SNX8, SOCS2, SOCS5, SOX12, SPAG9, SPART-AS1, SPATA2L,
SPCS2, SPG11, SPG21, SPHK1, SPNS1, SPOCD1, SPPL3, SPRED1, SPRED3, SPRYD4, SPTLC1, SPTLC2, SRBD1, SRD5A1, SREK1, SRM, SRPRA, SRRD, SRSF2, SRSF3, SSR1, SSR3, SSR4P1, ST13, ST3GAL5,
ST6GALNAC3, ST7, ST7-AS1, ST7-OT4, STAG3, STAT1, STAT3, STC2, STEAP3, STIP1, STK17B, STK25, STK26, STK33, STK4, STMN1, STRBP, STT3A, STT3B, STX10, STX4, STX6, STX7, STX8, SUB1,
SUGP2, SUMF1, SUMO3, SUPT16H, SUPV3L1, SUZ12, SYDE2, SYNCRIP, SYNGAP1, SYNGR3, SYNJ2, SYNRG, SYT5, SYTL3, TADA1, TAF1, TAF12, TAF1D, TAF4B, TAF5L, TAF6L, TAF8, TAF9, TAGLN2, TANGO6,
TASP1, TBC1D13, TBC1D15, TBC1D17, TBC1D20, TBC1D5, TBC1D8, TBCA, TBCB, TBCEL, TBK1, TBKBP1, TCEAL1, TCEAL2, TCEAL3, TCEAL8, TCEANC, TCERG1, TCF25, TCN2, TCP11, TDG, TDRD3, TEF, TELO2,
TEN1, TEN1-CDK3, TESK2, TEX10, TFAP4, TFB1M, TGFBRAP1, THAP5, THAP6, THAP8, THNSL1, THOC6, THOP1, THRAP3, THUMPD2, THUMPD3, TIAL1, TIGD5, TIGD6, TIMELESS, TIMM13, TIMM22, TIMM44, TIMM8A, TIMM9,
TIPE1, TLE3, TLE4, TLE6, TLR2, TM9SF4, TMC8, TMED1, TMED10, TMEM102, TMEM108, TMEM116, TMEM126B, TMEM131, TMEM131L, TMEM147, TMEM14C, TMEM169, TMEM185B, TMEM192, TMEM222, TMEM232, TMEM33, TMEM42, TMEM60,
TMEM80, TMEM86A, TMEM87B, TMUB1, TNFAIP3, TNFRSF14, TNK2, TNKS2, TNNC1, TNPO2, TOGARAM1, TOLLIP, TOM1, TOM1L2, TOMM20, TONSL, TOP1, TOP3A, TOPORS, TOR3A, TP53INP1, TPD52, TPD52L2, TPP1, TRAF3IP2-AS1,
TRAPPC2L, TRAPPC5, TRAPPC6A, TRAPPC8, TREM1, TREX1, TRIM11, TRIM25, TRIM37, TRIM55, TRIP6, TRMT1, TRMT112, TRMT6, TRMT61A, TRPM7, TRPV3, TRUB2, TSC1, TSC2, TSLIG1, TSN, TSNARE1, TSR2, TSTD2,
TTC3, TTI1, TTLL11, TTLL4, TUBA1B, TUBA1C, TUG1, TXLNG, TXNIP, TXNL1, U2AF2, U2SURP, UBA52, UBAP2, UBAP2L, UBE2B, UBE2C, UBE2D3, UBE2D4, UBE2G1, UBE2Q1, UBE2S, UBE2V1, UBE4B, UBFD1,
UBN1, UBR5, UBTD1, UBXN1, UBXN11, UBXN6, UCKL1, ULK3, UMODL1, UNC79, UNC93B1, UNG, UNK, UPF2, UPRT, UQCR11, UQCRC2, URB2, URGCP, UROD, USF2, USHBP1, USO1, USP14, USP15,
USP2, USP28, USP31, USP32, USP49, USP9X, UTP11, UTP18, UTP20, UTP25, UTP4, UVRAG, UVSSA, VAC14, VAPA, VGF, VIPR1, VMA12, VMA22, VPS11, VPS13C, VPS16, VPS26A, VPS26C, VPS33A,
VPS35, VPS37B, VPS37C, VPS41, VPS50, VPS8, VSIG10L, VTN, WASHC2A, WASHC2C, WASHC2EP, WASHC4, WASHC5, WBP2, WBP2NL, WDFY1, WDFY4, WDR17, WDR26, WDR36, WDR4, WDR43, WDR6, WDR62, WDR75,
WDR77, WDR81, WDR90, WDSUB1, WEE1, WIPI1, WNT10A, WSB1, WSB2, WWP2, XIST, XKR9, XPNPEP3, XPO1, XRN2, XRRA1, XXYLT1, XYLB, YAF2, YBX1, YBX2, YPEL1, YPEL5, YTHDF1, YWHAB,
YWHAQ, ZBED3, ZBED6, ZBTB1, ZBTB21, ZBTB24, ZBTB25, ZBTB35, ZBTB37, ZBTB40, ZBTB47, ZBTB5, ZC3H11A, ZC3H18, ZC3H4, ZC3H8, ZCCHC7, ZCWPW1, ZFP36L2, ZFP91, ZFP91-CNTF, ZFPM1, ZFTRAF1, ZFYVE1, ZFYVE26,
ZMAT3, ZMYM6, ZMYND12, ZNF106, ZNF202, ZNF207, ZNF263, ZNF292, ZNF318, ZNF322, ZNF324, ZNF367, ZNF408, ZNF417, ZNF460, ZNF503, ZNF503-AS2, ZNF507, ZNF512, ZNF526, ZNF554, ZNF580, ZNF644, ZNF669, ZNF706,
ZNF747, ZNF771, ZNF775, ZNF778, ZNF789, ZNF81, ZNF814, ZNF815P, ZNF84, ZNF890P, ZNF90, ZNF93, ZNRF2, ZRANB2, ZSWIM4, ZSWIM8, ZZZ3
